RCC2-AS1
Homo sapiens, Enrichr library lncHUB lncRNA Co-Expression

Set type: genes whose expression correlates most with the named gene across public RNA-seq samples
Resource: https://amp.pharm.mssm.edu/lnchub/

Genes (100):
CDCA3 CHTF18 RAD51 PIF1 FSCN3 PAXX RPP30 INTS11 BCL2L12 PUS1 PRPF31 CCDC137 NUDT1 NUDT17 NOC2L SEM1 PABPN1 NUTF2 CFAP298 ATAD3B PA2G4 KIF22 PPM1G ITFG2 NASP
PAFAH1B3 KPTN SNRPA SPINDOC PFDN2 NOP2 RSPH10B LPAR2 SNRPC RCC2 DAZAP1 RPL36A SRRT ZMYND19 SURF2 P2RY11 MAGOH MIS18A GADD45GIP1 DDX39A TEDC1 WRAP73 U2AF1 PSMG3 HJURP
RAD9A PRR22 PFDN6 TRIM39-RPP21 LENG1 UBXN11 PMFBP1 CENPH BCL2L2-PABPN1 PUSL1 RECQL4 C1orf159 SNRPD3 PPAN-P2RY11 CENPA MIER2 ANAPC7 SSNA1 NOC4L SETD6 AURKB ZNF296 SF3A2 GAR1 MRTO4
RPP21 RSPH10B2 PPAN TRAIP LOC102724594 EME1 PELP1 UBE2J2 TEDC2 SNRPF CHEK2 ORC6 CEP131 THAP3 RAD54L SLIRP MUTYH SAMD1 NR2C2AP TROAP MIIP C1orf35 THOC6 KRI1 RRP1
